organelle fission
Homo sapiens, Harmonizome dataset GO Biological Process Annotations 2025

The creation of two or more organelles by division of one organelle. (Gene Ontology, GO_0048285)

Link: http://amigo.geneontology.org/amigo/term/GO:0048285
Set type: biological process
Association: gene-biological process associations from curated gene annotations
Measurement: association by literature curation

Genes (24):
ACOT8, ACOX1, CORO1C, DNM1L, FIS1, GDAP1, MED12, MFF, MIURF, MTFP1, MTFR1, MTFR1L, MTFR2, MUL1, PEX11A, PEX11B, PEX11G, PEX19, PRKN, SEC16B, SLC25A46, TMCC1, UCP2, WASHC5
